microRNA set: Ung
Species: Mus musculus
Database: miEAA, miRTarBase mature

microRNAs (4):
- mmu-miR-203-3p
- mmu-miR-216b-5p
- mmu-miR-3108-5p
- mmu-miR-3470a
